Set: RPMI 8226
Species: Homo sapiens
Database: Enrichr library DepMap CRISPR GeneDependency CellLines 2023
Set type: genes whose CRISPR knockout reduces the fitness of a cancer cell line
Resource: https://depmap.org/

Genes (585):
AASDHPPT, ABHD17A, ACACA, ACSL4, ADAT2, ADRM1, ADSS2, AHCYL1, AK1, AKIRIN1, ALG10B, ALG12, ALG3, ALG5, ALG6, ALG9, ANKRD52, ANKRD65, AP1G1, AP1M1, AP3B1, AP3S1, APH1A, API5, ARHGAP11A,
ARID2, ARID4B, ARMH1, ARPP19, ASCC3, ASH2L, ATIC, ATP1B3, ATP2C1, ATP5MC2, ATP5MG, ATXN2, ATXN7, AUP1, AURKAIP1, BCS1L, BLTP2, BRD7, BRIP1, BRMS1, BTAF1, C16orf86, C19orf25, CAB39, CAD,
CAND1, CARM1, CASC3, CBFB, CCDC12, CCDC137, CCDC28A, CCDC43, CCNC, CCND2, CD276, CD2BP2, CDC25A, CDCP2, CDIN1, CDK13, CDK6, CDYL, CEND1, CENPP, CEP135, CEP55, CHCHD3, CHCHD5, CHKA,
CHP1, CHUK, CIAO2A, CIT, CITED2, CLK2, CNBP, CNIH2, CNN2, CNOT11, CNOT9, COA5, COASY, COG7, COIL, COP1, COX10, COX11, COX19, COX5B, COX6B1, COX6C, CPAMD8, CPD, CS,
CSPG5, CTC1, CUL2, CYB5B, DARS2, DAXX, DAZAP1, DDA1, DDI2, DDRGK1, DDX43, DERL1, DHODH, DHX30, DHX35, DICER1, DLD, DLST, DOLK, DOLPP1, DOT1L, DPH2, DPM1, DPM2, DPM3,
DPPA5, DRAP1, DRICH1, DROSHA, DSTN, DUSP22, DUXA, DYRK1A, E2F4, EED, EEF1A1, EEFSEC, EFR3A, EHBP1L1, EHMT2, EIF1AY, EIF3L, EIF4E2, EIF4H, ELAVL1, ELOA, ELOF1, EMC1, EMC2, EMC4,
EP300, EPC2, ERCC4, EXOC8, EZH2, FAAP24, FADD, FAF2, FAM229A, FAM50A, FAM91A1, FANCM, FAR2, FBXO11, FCGR1A, FDFT1, FEM1B, FLCN, FLI1, FLVCR1, FPGS, FRG2C, FURIN, GALE, GART,
GATC, GFM1, GFOD2, GJA3, GLMN, GLS, GMNN, GNPNAT1, GOLGA6L6, GOSR1, GPATCH1, GPI, GSDMA, GSS, GTF2H5, GTF2I, GUCA2A, H1-4, H2AC25, H2AC7, H2AC8, H3C4, H4C5, HAPSTR1, HARS2,
HAX1, HDAC1, HEMK2, HIF1AN, HIGD1A, HJV, HK2, HNRNPA1, HNRNPA1L2, HSD17B12, HSF1, ID2, IGF1R, IGFBP6, IKBKB, IMMT, INTS4, IPMK, IPPK, IQCB1, IRF2, IRF4, IRS2, ISCA1, ISYNA1,
ITPK1, KDM5C, KDM8, KGD4, KHDC4, KHSRP, KIAA1143, KIF22, KLF10, KLF16, KMT2A, KPNA2, KPNA6, KRAS, KRT33A, KRT8, KRT83, KRTAP10-9, KRTAP21-1, KRTAP4-3, KRTAP4-8, KRTAP5-1, KRTCAP2, LAMTOR4, LCE1F,
LCE2C, LDB1, LIAS, LIPT1, LLPH, LPCAT3, LRP8, LRRC37B, LSM12, LUC7L2, MAF, MANF, MAP3K7, MAPK6, MAPKAPK5, MARCHF5, MARCHF6, MBNL1, MED10, MED15, MED19, MED23, MED24, MED7, MEF2C,
MEN1, MERTK, METTL15, MICOS10, MIOS, MIX23, MMGT1, MPDU1, MRE11, MRPL18, MRPL19, MRPL20, MRPL24, MRPL3, MRPL40, MRPL54, MRPL9, MRPS17, MRPS18B, MRPS2, MRPS25, MRPS28, MRPS31, MT1A, MT1G,
MT1X, MT2A, MTA2, MTCH2, MTF1, MTHFD1, MXRA7, MYL4, NABP2, NAMPT, NASP, NBPF3, NCOA4, NCOA5, NCOR1, NDUFA2, NDUFAF2, NDUFB1, NDUFS2, NDUFS3, NDUFV1, NFE2L1, NFE2L3, NFKB1, NFKB2,
NMNAT1, NPM1, NSMCE1, NSMCE2, NUFIP2, NUP35, NUP58, OR10C1, OR2T2, OR4K1, OR4K15, OR6C6, ORC3, OST4, OXSR1, PACSIN3, PARL, PARN, PARS2, PAXIP1, PBRM1, PCGF1, PCGF5, PCYT2, PDCD5,
PDCD6IP, PET117, PFAS, PGLS, PGM3, PHC1, PHF12, PIK3CA, PIM2, PMM2, PNISR, POC1A, POC5, POM121, POT1, POTEH, POU2F1, PPCDC, PPCS, PPIH, PPP4R3A, PRKCSH, PRKRIP1, PRORP, PRPF39,
PRR14, PRR3, PSME3, PSTK, PTBP1, PTDSS1, PTGES3, PTMS, PTP4A1, PTP4A2, PYM1, QRSL1, RAB11A, RAB6A, RAB7A, RAD51B, RARS2, RBSN, RCC2, RCOR2, RELA, RELB, REV3L, RFK, RFWD3,
RHOA, RING1, RMI2, RNASEK, RNF40, RPL13A, RPL15, RPL21, RPL23A, RPL35A, RPL36A, RPL6, RPL7L1, RPS10, RPS2, RPSA, RRAGA, RRN3, RTRAF, RUNX1, SAFB, SAP130, SCAF8, SCNM1, SDHA,
SDHAF2, SDHB, SEL1L, SEPHS2, SEPSECS, SEPTIN14, SETDB1, SFTA2, SHE, SHMT1, SHOC2, SINHCAF, SLC25A22, SLC25A33, SLC25A38, SLC25A42, SLC25A5, SLC29A2, SLC2A1, SLC33A1, SLC35G3, SLC39A10, SLC4A7, SLC5A3, SLC7A1,
SMG1, SMG8, SMIM11, SMS, SNAP29, SNRNP48, SNRPD3, SNX32, SOS1, SP1, SP2, SPATA31A7, SPCS1, SPI1, SPIC, SPRR1B, SREK1, SSBP3, STAG2, STAMBP, STEEP1, STN1, STT3A, STX4, SUMO2,
SUPT20H, SUPT7L, SUZ12, SV2A, SVBP, TADA1, TADA2B, TADA3, TAF13, TAF1D, TAF5L, TAF6L, TAFAZZIN, TASP1, TDRD10, TEDC1, TEF, TEFM, TEN1, TFAP4, TGFBRAP1, THAP5, THOC6, THRAP3, TMEM167A,
TMEM242, TMEM41B, TMEM97, TMSB10, TMT1A, TNNT2, TOR1AIP2, TOR2A, TOX4, TRA2A, TRIM17, TRIM28, TSC22D2, TSEN34, TSPYL5, TUBB2B, TUBD1, TUBE1, TUBG2, TWF1, UBA5, UBB, UBE2A, UBE2G2, UBE2S,
UBE2V1, UBE4B, UBL7, UCK2, UFL1, UFM1, UGDH, UGP2, UMPS, UNC50, UPF3B, UQCR10, UQCR11, UQCRB, UQCRQ, USE1, USP4, UTP14A, UXS1, VAPA, VOPP1, VPS16, VPS29, VPS36, VPS39,
VPS45, VPS52, VPS54, VTI1B, WAC, WARS2, WASF2, WDR36, WDR44, WDR48, WDR70, XAGE3, XRCC1, XRCC2, YEATS2, YJEFN3, YME1L1, YTHDF2, YWHAZ, ZBTB7B, ZC3H13, ZC3H4, ZER1, ZFP36L2, ZMYND8,
ZNF143, ZNF273, ZNF322, ZNF417, ZNF593, ZNF622, ZNF687, ZNF730, ZNF91, ZRANB2
